# embryonic primordium of adult eye

Organism: Drosophila melanogaster
Source: FlyBase phenotype annotations (phenotypic class, or the anatomical structure affected)

Primordium of the embryo that will give rise to the adult eye. It corresponds to the most anterior region that develops from the visual primordium.

Genes whose perturbation gives this phenotype (2):
- rho (rhomboid): rho<hs.PSt> PMID:14568549
- hh (hedgehog): hh<21> PMID:11731450

Identifier: FBbt:10005249
Synonyms: adult eye primordium; P1 Eye
Parent terms: is a embryonic imaginal tissue; is a primordium; is a anterior ectoderm derivative
